Disease: ascending colon cancer
Species: Saccharomyces cerevisiae S288C
Database: Alliance of Genome Resources disease annotations
Identifier: DOID:218
Synonyms: Ca ascending colon; malignant neoplasm of right colon; malignant tumor of ascending colon
Parent terms: is a colon cancer
Evidence codes: IEA electronic annotation

Associated genes (1):
- POL2 (DNA polymerase epsilon catalytic subunit): implicated via orthology, IEA based on POLE (Hsa)
